# triglyceride transport

Organism: Sus scrofa
Source: Gene Ontology annotations
Aspect: biological process
Evidence codes: IEA electronic annotation; ISS sequence or structural similarity

The directed movement of triglyceride into, out of or within a cell, or between cells, by means of some agent such as a transporter or pore. Triglycerides are important components of plant oils, animal fats and animal plasma lipoproteins.

Genes annotated directly (2):
- APOH (apolipoprotein H): involved in, IEA
- MTTP (microsomal triglyceride transfer protein): involved in, IEA; ISS

Identifier: GO:0034197
Synonyms: triacylglycerol transport
Parent terms: is a acylglycerol transport
